# Brain expression cluster 23: Choroid plexus - Mixed function

Organism: Homo sapiens
Source: Human Protein Atlas

Genes (469):
ABCC5, ABCC9, ABHD14A, ABHD2, ABITRAM, AC007325.2, ACOT9, ACP1, ACSS1, ACTA2, ACTG2, ACTN1, ACTR3C, ADAMTS17, ADAMTSL5, ADCY6, ADCY9, ADTRP, ALDH1A3, ALLC, AMMECR1, ANKLE2, ANKRD26, ANKRD27, ANXA11,
APLP2, APOO, ARFIP2, ARHGAP10, ARHGEF3, ARK2N, ARL4C, ARL9, ARRDC1, ARSG, ASMT, ATG5, ATP2B3, ATP5F1A, ATP5F1B, ATP5MF, ATP5MG, ATP6V0A4, ATP8B2, AVPR1A, B4GALT4, BATF3, BBS12, BCO1, BDH1,
BEST4, BEX3, BICC1, BIN3, BIRC3, BMP4, BSG, C1orf53, C6orf136, CAAP1, CACNB2, CALML4, CAPN8, CC2D2A, CCDC178, CCDC24, CCDC28A, CCDC87, CCDC9, CCL21, CCN1, CCNO, CCT8, CD200R1, CD276,
CD52, CDC42EP3, CDHR1, CDK20, CDK5RAP1, CDK7, CDKL4, CDO1, CDR2, CEL, CEMIP, CENPS, CFAP161, CFAP36, CHCHD10, CHCHD3, CHMP1B, CHST15, CHTF8, CISD1, CLCF1, CLDN16, CLINT1, COQ9, COX10,
CPA1, CPT1C, CPXM1, CPZ, CRABP2, CRHR2, CRIM1, CRPPA, CRYGN, CSNK2A2, CTNNAL1, CTPS1, CXCL6, CYCS, CYP1B1, DAAM1, DCAF6, DCPS, DDI1, DEFB135, DENND2C, DES, DIAPH1, DIAPH2, DIO3,
DMRT3, DMXL2, DNMBP, DPCD, DPY19L2, DRC4, DSC3, DUSP14, DUSP6, EBNA1BP2, EDDM13, EIF2B5, EIF4G3, EMC9, ENPEP, ENSG00000144785, EPB41L4B, EPHA4, ERCC3, ERLEC1, ETV3L, EXOC4, EXOC6, F8, FADS3,
FAM110C, FAM117A, FAM161A, FAM180A, FARS2, FASTKD2, FBLIM1, FGF23, FHIP1B, FLOT1, FOCAD, FOLR2, FOXD2, FZD8, GABRA3, GALNT11, GARS1, GBA2, GBF1, GCC2, GCSAM, GFM2, GGA2, GLOD4, GLT1D1,
GLT8D1, GLT8D2, GLYR1, GMCL1, GMDS, GNA14, GNAT2, GNG5B, GOLGA6L10, GOLGA6L4, GOLGA6L9, GOT2, GP9, GPATCH2, GPR155, GPR171, GPR87, GRM8, GSR, GSTM3, GSTM4, GTF3C1, GUCA1C, GULP1, H2BN1,
H3C10, H4C11, HBZ, HCCS, HDAC10, HDAC9, HDIP1, HGD, HHAT, HNF4A, HOMER2, HSFX1, IARS1, IDH3A, IDO1, IFT122, IFT22, IFT57, IFTAP, IGFBP2, IMMT, IMPA2, ITFG1, ITSN1, JAZF1,
KBTBD8, KCNF1, KCNQ4, KIAA0753, KIAA1217, KIF11, KIF26A, KLKB1, KYAT3, L3MBTL3, LAMA5, LAMB1, LDB1, LETMD1, LGI1, LIG4, LIPH, LRIT2, LRPAP1, LRPPRC, LRRFIP1, LYVE1, LZTFL1, MAD2L1BP, MAGED1,
MAGEH1, MAMDC2, MAN2B2, MANSC1, MARK1, MCAT, MCRIP2, MCTP2, MED12L, MELTF, MERTK, MIA2, MINPP1, MIPOL1, MISO1, MKKS, MOCS3, MORF4L2, MRC1, MRPL11, MRPL16, MRPL32, MRPL45, MRPL49, MRPS2,
MS4A8, MSGN1, MTARC2, MTHFD1, MYO5B, NBPF19, NDUFB5, NDUFS1, NEDD9, NGLY1, NHSL3, NIPSNAP3B, NNT, NPR3, NQO1, NR6A1, NUDT7, OCA2, OCIAD1, OCRL, OGDHL, OLFML2B, OMD, ORMDL3, OSR1,
OXER1, P2RY14, P4HA2, P4HTM, PANK4, PARVA, PCGF2, PDE6H, PDGFRB, PDIA5, PDLIM7, PDZRN3, PF4, PHKB, PHLDB2, PHLDB3, PHTF1, PHYH, PIP5K1B, PITPNM2, PLAC9, PLCH1, PLPP5, PLXNA2, POLR1C,
PPARGC1A, PRB2, PRDM16, PRELP, PRKAA2, PRMT5, PRNP, PRRX2, PRSS12, PSEN2, PTGER3, PTGFRN, PTGIS, PTPN14, PTPRG, PWP1, PXMP2, QTGAL, RAB11FIP1, RAB40A, RARRES1, RBBP8, RILP, RLBP1, RNF207,
RNMT, RPA4, SCAI, SCARA5, SCFD1, SCG5, SEC16A, SEC23A, SEC24D, SELP, SHANK2, SIMC1, SIPA1L1, SIRAL1, SIRT3, SIX4, SLC12A8, SLC16A10, SLC22A17, SLC25A6, SLC27A2, SLC30A10, SLC38A11, SLC4A10, SLC4A11,
SLC60A2, SLC7A6, SLC7A8, SLCO1C1, SLIT2, SMAD3, SMIM24, SMIM35, SMIM8, SNTB2, SNX14, SPATA31F1, SPINT2, SPMAP2L, SPRY1, SPRY4, SSB, SSC4D, STAT6, STEAP4, STIM2, STK24, STRA6, STRIP2, STX19,
SULT1A1, SYPL2, TAB3, TACC2, TACC3, TAF7L, TASP1, TBC1D1, TBC1D9, TBX15, TCIM, TDP2, TDRP, TFPI, TIMM17A, TM9SF4, TMEM106C, TMEM14A, TMEM185A, TMEM248, TMEM38A, TMEM45B, TMPPE, TMPRSS2, TNF,
TNFAIP1, TOM1L1, TOR2A, TPD52L1, TPM2, TPSAB1, TPSB2, TRAF5, TRBJ1-4, TRDJ4, TREX2, TRMT10C, TSFM, TSKU, TTC3, TUSC3, TYW1B, UBA5, UBE2U, UBE2V1, UNC13B, UQCRC2, UQCRFS1, UQCRH, USP4,
VAV3, VDAC1, VGLL4, WDR3, WDR54, WDR86, WFDC2, WNT16, XPNPEP1, YTHDF2, ZBTB9, ZC3HAV1L, ZDBF2, ZDHHC23, ZFAT, ZFYVE9, ZIM2, ZNF165, ZNG1B
